regulation of t-helper 1 cell differentiation
Homo sapiens, Harmonizome dataset GO Biological Process Annotations

Any process that modulates the frequency, rate or extent of T-helper 1 cell differentiation. (Gene Ontology, GO_0045625)

Link: http://amigo.geneontology.org/amigo/term/GO:0045625
Set type: biological process
Association: gene-biological process associations from curated gene annotations
Measurement: association by literature curation

Genes (9):
- HLX (H2.0 like homeobox)
- SOCS5 (suppressor of cytokine signaling 5)
- IL4R (interleukin 4 receptor)
- IL27 (interleukin 27)
- CD80 (CD80 molecule)
- CCL19 (C-C motif chemokine ligand 19)
- RIPK2 (receptor interacting serine/threonine kinase 2)
- JAK3 (Janus kinase 3)
- TNFSF4 (TNF superfamily member 4)
